Set: MP_ABNORMAL_PRENATAL_BODY_SIZE
Species: Mus musculus
Database: MSigDB 2026.2.Mm, Mammalian Phenotype Ontology
Description: anomaly in the average body weight, height and/or length of an organism compared to controls at anytime prior to birth
Exact source: MP:0010866

Members (1145):
Fzr1, Ubxn7, Otud6b, Cgn, Atf4, Dot1l, Ssr3, Kidins220, Cycs, Gcsh, Mesp1, Prdm1, Dgkd, Mars2, Gtf2ird1, Taf13, Dpf2, Cript, Itpk1, Enpp2, Kdm2a, Ccdc8, Dsp, Ndufa9, Gcm1,
Hspg2, Mgat1, Arhgap1, Vps4a, Dppa4, Jag1, Dnmt3a, Slc38a4, Ptch1, Ttn, Aldh1a2, Kitl, Tmem70, Txn2, Clec16a, Rraga, Rab11a, Sephs1, Smarcad1, Tbc1d32, Lgr4, Colgalt1, Ccdc59, Shh, Foxj1,
Skic3, Ptbp1, Hsd17b7, Pip5k1c, Zfp503, Smg9, Fubp1, Ptk7, Srd5a3, Acaca, Pex2, Gna13, Mapk6, Atp23, Hspa5, Ap2b1, Lias, Gli3, Phlda2, Ccnq, Cramp1, Gtf2i, Rnf111, Myl1, Tefm,
Gmeb2, Mtpap, Hmg20a, Hgf, Pikfyve, Slc39a4, Zfp871, Pomt2, Gatad2a, Ptprj, Med28, Sptssa, Ezh2, Diaph3, Cacna1s, Mtch2, Xist, Hells, Tm2d1, Mfn2, Trip11, Stt3b, Cep20, Ino80d, Cntrl,
Slc43a2, Cops5, Cul7, Eya4, Pak2, Mndal, Mfn1, Laptm4b, Slk, Pkm, Ap2s1, Cdk4, Med23, Hsd17b4, Smad1, Cbx4, Pex6, Dag1, Ets2, Arl8b, Mtor, Myc, Sulf2, Adamts9, Zfat,
Brd2, Wdr24, Pnpla6, Pole4, Nprl2, Brat1, Tnnt2, Fst, Bicra, Bmp7, Lipt1, Baz1b, Ctnnb1, Lonp1, Elp1, Irs1, Srf, Rttn, Jak2, Xbp1, Dhx29, Cdc42, Eml3, Atg13, Sptlc1,
Nsmce2, Kif5b, Fancl, Met, Mad2l2, Gjb5, Cul1, Actr8, Aff3, Trim71, Fgf8, Metrn, Nxn, Esrrb, Alg10, Csf2, Rac1, Fgf3, Plk2, Ptov1, Thoc6, Chd1, Zfp949, Stag1, Scrib,
Get1, Mthfd1l, Gab1, Inf2, Eipr1, Ercc6l, Amt, Nr5a2, Cenpo, Gins3, Sdhaf2, Pcsk5, Ndufs7, Bltp2, Pparg, Ube2m, P4ha1, Ehmt1, Ncoa3, Hif1a, Chmp5, Ctbp2, Foxh1, Foxc1, Ankrd11,
Wdhd1, Shmt2, Tex19.1, Frs2, Mesp2, Impa1, Szt2, Yy1, Rfc1, Ndufa13, Rbbp6, Pnpla1, Set, Slmap, Fbxw8, Tnnc1, Zfr, Fech, Ylpm1, Tasp1, Elof1, Hic1, Arhgef12, Zfp296, Myo1h,
F2, Hnrnpab, Dyrk1a, Cubn, Dab2, Thap11, Opa1, Carm1, Urm1, Plag1, Nabp2, Dnajb6, Rictor, Cdc42bpb, Gpr107, Elavl1, Coa5, Ndufs2, Lig3, Cse1l, Ift52, Kdm6a, Adam10, Slc40a1, Htr2b,
Calu, Rev3l, Eloa, Emsy, Ggnbp2, Fgf9, Ubap2l, Apela, Rnaseh2c, Zfp592, Blm, Hars2, Brca1, Cenpu, Ihh, Rpl38, Plod3, Rab2a, Abca1, Caprin1, Polg, Mgat2, Aurka, Gjb2, Fhod3,
Atp2c1, Rbl2, Ly6e, Smad4, Dhfr, Nr6a1, Fgd1, Cox6b1, Scnn1a, Ate1, Lmo2, Col2a1, Zbtb17, Med31, Meg3, Slc25a19, Numb, Arih2, Irx1, Ccnf, Cdk20, Wdr25, Dicer1, Sec24b, Coq7,
Adar, Abca12, Eprs1, Sucla2, Prdm12, Ddx18, Emg1, Ankrd52, B4gat1, Gnpda1, Psph, Rybp, Ptprb, Ssbp3, Gata1, Itpr1, Barx1, Dapk3, Otud4, Tmod1, Ssr1, Mcm3, Pik3cb, Braf, Hmgcl,
Pdcd10, Ndufb5, Septin11, Tedc1, Dad1, Pomgnt2, Rdh10, Pik3c2a, Piezo2, Lrrc8a, Tusc3, Bmp2, Clcc1, Myrf, Borcs6, Pold1, Romo1, Nfatc3, Klf16, Acvr1, Mthfd2, Pogz, Oser1, Nsdhl, Lims1,
Baiap2, Ift88, Itgb8, Ola1, Arf4, Lig1, Ubiad1, Lin28a, Ipo11, Gpx4, Meis2, Arid3a, Arhgap31, Yap1, Tfdp1, Ubr5, Prkar1a, Tsc2, Cpd, Lrp2, Tomm70a, Trp63, Ppp2ca, Surf1, Usp22,
Reck, Slc35b4, Cul3, Psmg1, Usp9x, Ror2, Tcf7l1, Ddrgk1, Prl7b1, Phf20, Eif4h, Men1, Prl4a1, Tle3, Lmo4, Nobox, Rad54l2, Rhbdf1, Memo1, Erf, Spring1, Patz1, Aifm1, Ddx39a, Arhgap35,
Nkx2-1, Sinhcaf, Junb, Cars2, Ube3b, Zmym2, Map3k7, Borcs5, Xrcc2, Cybb, Kat6a, Rps6kb1, Traf4, Csnk1d, Rad51, Zfp110, Ubxn2a, Disp1, Nasp, Papola, Pax6, Ppp1r35, Xrcc3, Atmin, Tctn3,
Gjb3, Rapgef2, Gnb1l, Rec8, Furin, G6pdx, Kdr, Rheb, Mrpl44, Dlg1, Nes, Zmiz1, Gata4, Tjp2, Tpk1, Ubc, Rexo1, Fgg, Slc34a2, Chtf18, Dpy30, Icmt, Xrcc1, Pdpn, Polr3gl,
Tnrc18, Thoc1, Tmem216, Ddx31, Tm9sf2, Tal1, Kif3b, Etv2, Dclre1b, Bmper, Mlst8, Pdgfa, Hacd2, Coq6, Cfl1, Myh8, Gjc1, Vmp1, 1700003F12Rik, Rnaseh1, Foxa2, Akap17b, Ehmt2, Casp8, Ern1,
Mapk1, Aurkb, Lipt2, Atp13a1, Dzip1l, Bmpr1a, Sptan1, Trio, Isl1, Pptc7, Nup98, Inpp5a, Stat3, Eif4b, Vcan, Jarid2, Ski, Ppfia1, Igf2r, Snx3, Zfp462, Mthfd1, Xpot, Gpc3, Hgs,
Pou2f1, Suco, Ank1, Slc30a9, Ndel1, Eif4enif1, Max, Atp6v0e2, Cops9, Exoc4, Sumo2, Rxra, Rtel1, Fbxw7, Naa10, Huwe1, Orai1, Dph1, Ints10, Mecom, Ccp110, Cited2, Arhgef7, Exoc3l4, Ddx6,
Mrap, Vangl2, Raf1, Rspo3, Greb1l, Rad50, Ubr4, Fras1, Bcs1l, Elovl4, Plxnd1, Hibch, Nprl3, Myo10, Ecsit, Elovl1, Snai1, Nfib, Oga, Hnf1b, Kif3a, Tnnt3, Tra2b, Bmi1, Gcn1,
Ipo4, Tsg101, Mtx2, Psen1, Wdr91, Tgs1, Stac3, Top2b, Slc8a1, Uqcc3, Zwilch, Pdhb, Rangap1, Ywhaq, Becn1, Poglut1, Hira, Scaf8, Samd1, Arid1a, Nsun3, Hemgn, Aatf, F3, Msl1,
Ppil1, Glg1, Fn1, Zfx, Nodal, Slc17a6, Slc35a3, Sirt1, Ppp3r1, Lrp6, Kdm8, Cnbp, Tfb1m, Wdcp, Snap25, Kdm2b, Dst, Gata6, Hmgn2, Mrps18c, Creb3l2, E4f1, Immt, Asap1, Ipo9,
Wdr59, Hlcs, Vezf1, Pdha1, Fastkd5, Cct5, Kras, Ptpn12, Rasa1, Ddx59, Slc39a9, Ep300, Map2k1, Kif4, Trim33, Snx13, Gpaa1, Ndufs8, Piezo1, Eng, Efnb2, Bcl7a, Creb1, Senp1, Cpap,
Bmp5, Pigq, Lpar4, Smad5, Sass6, Mrpl3, Epcam, Tial1, Fgfr1, Mapk7, Dis3l, Il11ra1, Tdo2, Ncstn, Daam1, Ppp1r8, Cxcr4, Dis3l2, Fam20b, Maea, Mrpl58, Jak1, Sppl3, Chmp7, Tmed2,
Paxip1, Lmnb1, Mia3, Ccdc93, Mark2, Nusap1, Fbxo42, Cdc20, Mdm4, Ndufa11, Hsd17b12, Acat2, Nbea, Trappc4, Zswim8, Alg3, Ubn2, Tlk2, Jup, Sin3b, Smc6, Pdpk1, Pcgf1, Tdg, Clpx,
Dolk, Mvk, Ace, Klf2, Plac1, Slc35d1, Gmps, Ppard, Trib1, Vcl, Cdk8, Vps25, Mb, Rad9b, Traip, Tgfbr1, Rbm48, Slc7a7, Dzip1, Gli2, Nmnat2, Fus, Txnrd1, Ttbk2, Sart3,
Ehbp1, Dph3, Rnaseh2b, Syna, Cdk17, Ddx10, Wdfy3, Ext1, Kif11, Exosc1, Prpf8, Ccdc134, Lama1, Ghr, Nosip, Srsf5, Amot, T, Inpp5e, Dnaaf2, Fen1, Grhl2, Kctd15, Utp3, Hlx,
Tpt1, Arap3, Smad2, Pex19, Ino80c, Chd2, Bltp1, Apob, Cul4b, Pik3ca, Hs6st1, Vps53, Phip, Nedd4, Casc3, S100a16, Thoc2, Stxbp1, Hsp90b1, Trf, Epb41l5, Lifr, Pdgfra, Chrnb1, Mycn,
Eef2, Pinx1, Smoc1, Hs3st1, Tbx4, Crispld2, Smg1, Aimp2, Cep83, Alkbh1, Alg8, Tmem209, Mnx1, N6amt1, Scn5a, Mad2l1bp, Larp7, Crebbp, Dap3, Morc2a, Atp2a2, Slc31a1, Plod2, Znhit1, Myo18a,
Igf2, Ahdc1, Rad51c, Dnmt3b, Hus1, Glrx3, Stx1a, Fadd, Ndufaf8, Nufip2, Gadd45gip1, Agk, Lhx1, Amer1, Pgm1, Gabpa, Mest, B4galt5, Rbms1, Aph1a, Metap2, Ybx1, Ncor1, Letm1, Nars2,
F2r, Gys1, Tmem94, Etfa, Elf5, Lmbrd1, Zfp148, Rnf31, Pth1r, Hdac8, Kat14, Hcfc1, Mymx, Pelo, Pisd, Npm1, Commd1, Slc2a1, Pgp, Zfpm1, Isca1, Mfsd2a, Rb1, Fgf15, Flii,
Bcl9, Ano6, Srsf6, Fgf10, Bptf, Piga, Elp2, Dld, Dnajc24, Kcnh2, Kcnq1ot1, Rnaseh2a, Dnm3os, Foxb1, Pus3, Acvr2a, Dcp1a, Chp1, Cadm1, Gata2, Flywch1, Wt1, Egr1, Rpl24, Pofut1,
Rrn3, Hand1, Nkx2-5, Sp2, Mnt, Lrp12, Med1, Sufu, Htt, Anapc15, Cfap276, Psmf1, Cyc1, Zfp532, Ilk, Glmn, Nsmce1, Ckap4, Lman2l, Emb, Nipbl, Nbn, Atg7, Pgap1, Klb,
Tnip1, Safb, Smo, Mterf4, Tcea1, Eri1, Ufl1, Axin1, Arnt, Mrps22, Ldb1, Brca2, Tmem132a, Pon3, Ppox, Strn3, Setd5, Otx2, Ctdp1, Smarcc2, C2cd3, Rrp8, Wdr45b, Phgdh, Tbx1,
L3mbtl3, Igf2bp1, Tead1, Sart1, Vps37a, Crb2, Tgfbr2, Stk11, 4933427D14Rik, Grb10, Gja1, Sptbn1, Nup50, Pitx2, Cox7c, Pak1ip1, Bmp4, Pds5a, Prrc2c, Asf1a, Pign, Ctcf, Fgfr2, Ddc, Gm42742,
Fli1, Axin2, Usp7, Tsc1, Tjp1, Lemd2, Sbds, Atxn2l, Hyls1, Sos1, Csde1, Mmachc, Hhat, Rps12, Pknox1, Zfp36l1, Lamc1, Tacc3, Plk4, Cenpa, Celf1, Sash1, Adam17, Chrng, Pkd1,
Rnf126, Wasl, Rasip1, Palb2, Ptp4a2, Llgl2, Cdk13, Myh9, Bmp10, Tnf, Aimp1, C1qbp, Rsf1, Cdan1, Slc25a1, Chchd1, Hsf1, Kctd3, Pibf1, Nsd2, Csk, Kat2a, Terc, Gpc6, Med24,
Pten, Morf4l1, Cited1, Procr, Pak4, Chat, Socs3, Pcgf3, E2f3, Map2k5, Kdm6b, Tln1, Rexo2, Prdm15, Exoc3l2, Fosl1, Akt1, Med16, Ubp1, Mccc1, Atg101, Ubb, Egfr, Fos, Micu1,
Cep295, Ipmk, Daxx, Tmem107, C3, Mdm2, Prmt3, Lats2, Ptk2, Hnf4a, Kif21a, 2310011J03Rik, Slc52a3, Mob4, Wbp11, Katnb1, Lig4, Ovol2, Cab39, Pfdn1, Zc3h13, Dgat2, Nog, Mir92-1, Golga7,
Kcnj13, Trpm6, Suz12, Col27a1, Bcl9l, Zfp609, Sod2, Mdh2, Wiz, Fktn, Ciapin1, Nfe2l1, Itgb1, Cep135, Eif3e, Apc, Dync2i1, Tmem161b, Birc6, B3galnt2, Notch1, Rgcc, Sall4, Mecr, Actr5,
Washc4, Ddx11, Hspd1, Picalm, Fdx1, E2f4, Ippk, Rnf4, Cbfa2t2, Pdia3, Ankmy2, Il6st, Spty2d1, Cops8, Plagl1, Stxbp3, Wasf2, Ska2, Trappc12, Rab10, Grhl3, Kif1b, Mad2l1, Cc2d2a, Trpm7,
Brd7, Supv3l1, Pfdn5, Synb, Asb2, Chrd, Dbn1, Rad9a, Rbx1, Vcam1, Sp1, Rbm45, Mrpl22, Ckap5, Tuba1a, Sec23a, Flnc, Tpm1, Zdhhc16, Qki, Eno1, Erg, Zfp91, Atp1b1, Cables2,
Fxn, Ugcg, Pole3, Mrm3, Wnt3a, Nova1, Cert1, Ing5, Timm22, Aars2, Afdn, Lrp1, Syde1, Polr2a, Fes, Ranbp1, Krt8, Alg6, Pax3, Tfap2c, Zfp628, Kit, Lama5, Hand2, Csnk2b,
Rsu1, Cluh, Dnm1l, Grk2, Mapkap1, Lamtor4, Mtf1, Pik3c3, Ncoa6, Wnt3, Hes1, St14, Pxn, Tmem100, Tor1aip1, Slc36a1, Cdkn1c, Pqbp1, Lsr, Tmem131
